laryngeal stenosis
Homo sapiens, Harmonizome dataset HPO Gene-Disease Associations

Stricture or narrowing of the larynx that may be associated with symptoms of respiratory difficulty depending on the degree of laryngeal narrowing. (Human Phenotype Ontology, HP_0001602)

Link: http://compbio.charite.de/hpoweb/showterm?id=HP:0001602
Set type: phenotype
Association: gene-phenotype associations by mapping disease genes to disease phenotypes
Measurement: association by data aggregation

Genes (7):
SLC26A2 HOXD13 SMAD4 FLNB GRIP1 FRAS1 FREM2
